Organism: Homo sapiens
Source: ChEA3 tissue library, skin
Content: genes co-expressed with the factor in samples of this tissue

Co-expressed genes (300):
RP3-355L5.3 RP11-178L8.1 AIMP1P2 AF146191.1 RARRES2P4 HNRNPA1P45 BTF3L4P4 UBE2Q2P12 PCDHB15 CEACAMP11 C9orf152 RCC2P7 RP4-687K1.2 RP11-136I13.1 DDX18P1 STPG4 NHS SLC7A7 MRPL53P1 RP11-80I15.1 UBE2FP3 RP11-492I2.1 RP11-1060J15.5 RP11-318G8.1 SMARCD3
GPR55 RP11-474D14.2 SSR4P1 PRR14L R3HDM2P2 ERCC6L2 ACSM6 FAM117A LACTB CGB5 RPF2 PLEKHG7 AC083863.5 INTS10 RP1-7G5.5 ZNF699 PGAM1P10 CEP89 ELL2P1 CTD-2651C21.3 ZNF133 BLMH TRPV4 METTL8 CCDC136
RBSN RP11-271K11.5 GTF3C4 SMYD4 LYARP1 ABCA3 ESR1 OR7E33P QSER1 RP4-533D7.3 ANKRD17 DLAT RP11-576C12.1 PCNT CTD-2542C24.14 ZNF611 CTD-2194F4.2 CCNT2 FTSJ3 MTND2P38 GGA2 USO1 USP9X SLC37A3 RBBP6
SECISBP2L UBA6 STAP1 PPP1CC ANKRD55 TCAF1 ELP2 RBM24 PDCD11 SEPTIN7P7 BPTF ANP32BP3 CTB-60B18.15 UPF3A RP11-380G5.3 RP11-128B16.5 MED13 ALG9 NUFIP2 PPP6R3 SMAD5 BMS1P17 NCK1 ZNF224 RP11-425L10.1
BDNF AC008264.4 RP11-392A14.9 NXNL1 POGZ FAM53C NUFIP1P1 ALMS1 PIK3C2A RP11-534L6.3 XPO4 GCNT2 RPL31P52 AC003080.4 TDG CDC40 CHD1 PLCL2 AP000619.5 YWHAQP7 SCN8A DYRK2 TMED8 SNX7 VPS8
RP11-347J14.4 MTRNR2L11 ACOT8 RP11-627K11.3 PLGLB1 RP11-62H7.2 FAM76B TASOR2 KRT18P40 TAOK1 RIF1 OSBPL7 MDN1 ZNF138 C19orf25 DENND1B DNAJB14 CWC22 H1-3 MVB12B RANBP2 KIF26B PPP2R3A TXLNG POLR3G
FAF2 GRK3 DDX52 PALS2 SMG1P4 ZNF644 RP4-591B8.2 HSPE1P7 PPM1H POMK GYG1P1 AGAP1 DESI2 NCOA2 TMEM229B LRCH3 RP11-10F11.4 SSH2 TEX15 G3BP1 NPM1P17 IFIT1B TARBP1 NUP155 GINM1
MTRNR2L1 H2BC9 ADCY2 MRPS30 ZNF462 PHLPP1 BNIP3P24 ARFGEF2 LRBA NFE2L3 H2BC14 CDK12 PTGFR TIMM8AP1 H1-6 L3HYPDH PHF20L1 ZNF724 ZNF551 BEST1 UBE3A WAPL NAA30 CYCS LIG3
ZBED6 BCLAF1 HNRNPLL INTS2 UBE2E1 RPL23AP66 AC005154.7 RBM27 H2BC17 BNIP3P22 KMT2A MTRNR2L6 ELK4 MYBL1 H2BC10 IL27RA ZNF625 RP11-91A18.1 RESF1 PPP4R2 MTOR ATG2B H1-5 PBRM1 NUP43
DDX6 GLG1 SUPT4H1P1 AKAP9 RAD50 MED12 TDRD3 RAB11FIP4 HLA-DPB2 NAA16 PHF3 DPP8 MTND2P16 H1-4 ASIC4 PAPOLA OGA CGB1 RPL23AP32 NPAT CHD8 RP11-290D2.5 ZNF417 H2AC7 UTRN
WDR43 MTRNR2L8 QNG1 PSME4 ATOSB NUP153 LRPPRC CNOT1 SLC30A10 GLRA2 IQGAP2 PDE7A CCDC83 CICP12 APPL1 SETX ZNF587B NEK4 TRIP12 SEMA6A UBR5 KLHL11 CPSF2 NSD1 ZBTB37
MALT1 MLLT10 PLEKHA5 GNA13 H4C13 SMCHD1 AKT3 H4C6 ADCK5 DMXL1 PIKFYVE RP11-322D14.1 ZNF615 CEP350 USP13 ZNF195 OR7A17 RCHY1 H2AC13 ZNF513 RLIM GCNT7 PRDM14 JMJD1C FSIP1

Transcription factor: ZBTB24 (zinc finger and BTB domain containing 24)
